Organism: Schizosaccharomyces pombe
Source: PomBase single-locus phenotype annotations

Genes whose perturbation gives this phenotype (2):
- lsd1 (histone demethylase SWIRM1): lsd1-ao (amino_acid_mutation, Not assayed or wild type, quantitative PCR) PMID:32295063
- lsd2 (histone demethylase SWIRM2): lsd2-ao (amino_acid_mutation, Not assayed or wild type, quantitative PCR) PMID:32295063

Phenotype: decreased spliced cen-dg RNA level
A cell phenotype observed in the vegetative growth phase of the life cycle in which spliced forms of RNAs transcribed from dg repeats in the centromere outer repeat region are present at lower levels than normal.
Identifier: FYPO:0004202
Synonyms: decreased level of spliced cen-dg RNA; decreased level of spliced cen-dg transcripts; decreased level of spliced centromeric dg repeat RNA; decreased level of spliced centromeric dg repeat transcripts; decreased spliced cen-dg RNA level during vegetative growth; decreased spliced cen-dg transcript level
Parent terms: is a decreased centromeric outer repeat transcript level
